Kinase: EPHA6 (EPH receptor A6)
Species: Homo sapiens
Database: KEA3, GTEx.coexp library
Content: genes co-expressed with the kinase across GTEx samples

Co-expressed genes (300):
ABHD1 ACRBP ACRV1 ACSBG2 ACTL7A ACTL7B ACTL9 ACTRT3 ADAD1 ADAM29 ADAM30 ADAM32 AGBL5 AKAP3 ASB17 BANF2 BOD1L2 BPIFA3 BRDT BTG4 C10orf120 C10orf62 C11orf65 C12orf42 C16orf82
C16orf90 C16orf96 C1orf185 C20orf141 C22orf23 C4orf17 C8orf74 C9orf153 CABYR CAGE1 CALR3 CAPZA3 CASC16 CATSPERT CATSPERZ CCDC116 CCDC136 CCDC182 CCDC185 CCDC196 CCDC27 CCDC54 CCDC63 CCDC70 CCDC83
CCDC87 CCDC89 CCER1 CCIN CCNY CCT8L2 CDIPTOSP CEP295NL CFAP184 CFAP206 CFAP53 CFAP95-DT CFAP97D1 CHCT1 CIMIP2A CIMIP4 CIMIP6 CMTM2 CNBD2 CPA5 CRACD CRISP2 CRPPA-AS1 CSMD2-AS1 CST13P
CT62 CT75 CYLC2 DAB1-AS1 DBIL5P DCC DDI1 DEUP1 DNAJC5B DRC10 DRC5 DRICH1 DYNLRB2 EFCAB6 EQTN ERICH2 ERICH6 F11-AS1 FAM170A FAM186B FAM217A FAM221B FAM229B FANCD2OS FBXO24
FBXO39 FNDC11 FNDC8 FSCB FSCN3 FTMT GABRG3-AS1 GALNTL5 GAPDHS GARIN1B GARIN2 GARIN3 GARIN5A GGN GK2 GKAP1 GOT1L1 GRK4 GRM7-AS3 GSG1 GTSF1 GTSF1L HDGFL1 HMGB4 IGSF11-AS1
IL13 IQCF1 IQCF2 IQCF3 IRGC IZUMO2 KCNU1 KIF2B KLHL10 LARGE-AS1 LCA5L LEMD1 LIAT1 LINC00301 LINC00347 LINC00616 LINC00635 LINC00658 LINC00690 LINC00710 LINC00927 LINC01095 LINC01191 LINC01304 LINC01350
LINC01539 LINC01553 LINC01676 LINC01760 LINC01919 LINC02583 LINC02901 LINC03156 LRRC18 LRRC27 LRRC74A LYZL1 LYZL2 LYZL4 MACROD2-AS1 MAEL MARCHF10 MARCHF11 MBD3L1 MCHR2-AS1 MIR663AHG MISFA MROH2B NT5C1B NUTM1
OAZ3 ODAD4 ODF1 ODF2 PABPC3 PAPOLB PDCL2 PDHA2 PDZD9 PFN4 PGK2 PHACTR2-AS1 PHF7 PIH1D2 PLCZ1 PP2D1 PPP1R2B PPP3R2 PRC1-AS1 PRKACG PROCA1 PRPS1L1 PRR30 PRSS37 PRSS54
PRSS55 PWRN2 RFPL3S RGPD4-DT RGS22 RGSL1 RNASE11 RNF113B RNF133 RNF148 RNF151 ROPN1 ROPN1B ROPN1L RPL10L SAXO1 SEPTIN12 SLC9B1 SLCO6A1 SLIT1-AS1 SLIT2-IT1 SMAD1-AS2 SMCP SMG7-AS1 SMKR1
SOX30 SPA17 SPACA1 SPACA3 SPACA4 SPACA7 SPATA12 SPATA16 SPATA17 SPATA19 SPATA3 SPATA31F1 SPATA31G1 SPATA33 SPATA4 SPATA42 SPATA46 SPATA7 SPATS1 SPMAP2 SPMIP3 SPMIP4 SPMIP5 SPZ1 SRRM5
SSMEM1 SSX2IP SUN3 SUN5 TBATA TBC1D21 TCP10L TCP11 TEKT3 TEKT5 TEKTL1 TEX26 TEX35 TEX38 TEX46 TEX51 TEX53 TEX55 TEX56P TMCO2 TMCO5A TMEM202 TMEM210 TMEM270 TNP1
TPD52L3 TPPP2 TRIM36 TRIML1 TSACC TSBP1 TSGA13 TSPAN16 TTC23L TTC29 TTLL13 TTLL2 TTLL5 TULP2 TXNDC2 UBE2U UBL4B UBQLN3 VWA3B YBX2 ZBTB20-AS1 ZC3H11D ZFAND4 ZNRF4 ZPBP
